Furro ER
Homo sapiens, Probes & Drugs

Targets (4):
- ALOX5 (arachidonate 5-lipoxygenase): biochemical pActivity 5.44; cellular pActivity 5.44
- CYP1A2 (cytochrome P450 family 1 subfamily A member 2): biochemical pActivity 5.5
- PTGS1 (prostaglandin-endoperoxide synthase 1): cellular pActivity 5.7
- PTGS2 (prostaglandin-endoperoxide synthase 2): cellular pActivity 5.7
